Organism: Macaca mulatta
Source: Gene Ontology annotations
Aspect: biological process
Evidence codes: IBA biological aspect of ancestor; IEA electronic annotation

Genes annotated directly (2):
- TNFRSF10B (TNF receptor superfamily member 10b): involved in, IBA; IEA
- TNFRSF10A (TNF receptor superfamily member 10a): involved in, IEA; IBA

Genes annotated directly: involved in, IEA (4):
- FADD (Fas associated via death domain)
- TRADD (TNFRSF1A associated via death domain)
- CASP8 (caspase 8)
- TNFSF10 (TNF superfamily member 10)

GO term: TRAIL-activated apoptotic signaling pathway
An extrinsic apoptotic signaling pathway initiated by the binding of the ligand TRAIL (tumor necrosis factor-related apoptosis-inducing ligand) to a death receptor on the cell surface.
Identifier: GO:0036462
Synonyms: TRAIL-activated extrinsic apoptotic signaling pathway; TRAIL-induced apoptotic signaling pathway; tumor necrosis factor-related apoptosis-inducing ligand apoptotic signaling pathway
Parent terms: is a extrinsic apoptotic signaling pathway via death domain receptors
